Gene set: Vaginitis
Species: Homo sapiens
Database: Harmonizome dataset DisGeNET Gene-Disease Associations
Link: https://www.disgenet.org/browser/0/1/0/C0042267
Set type: disease
Association: gene-disease associations curated from genetic association studies
Measurement: genetic association by data aggregation from genome-wide association and other genetic association studies

Genes (10):
ABCB1, GLA, IGFALS, IL2, IVD, MBL2, PLG, SLC5A2, SOD1, TBC1D9
